Organism: Candida tropicalis MYA-3404
Source: Gene Ontology annotations
Aspect: molecular function
Evidence codes: IEA electronic annotation

Genes annotated directly (1):
- CTRG_01131: enables, IEA

GO term: allantoicase activity
Catalysis of the reaction: allantoate + H2O = (S)-ureidoglycolate + urea.
Identifier: GO:0004037
Synonyms: allantoine amidinohydrolase activity
Parent terms: is a hydrolase activity, acting on carbon-nitrogen (but not peptide) bonds, in linear amidines
